# Hr (Hr, lysine demethylase and nuclear receptor corepressor)

Organism: Mus musculus
Source: TFLink, small- and large-scale evidence

Targets (1):
- Dlx3 (distal-less homeobox 3)
